GO term: negative regulation of postsynaptic membrane organization
Species: Mus musculus
Database: Gene Ontology annotations
Description: Any process that stops, prevents or reduces the frequency, rate or extent of postsynaptic membrane organization.
Identifier: GO:1901627
Synonyms: down regulation of postsynaptic membrane organisation; down regulation of postsynaptic membrane organization; down-regulation of postsynaptic membrane organisation; down-regulation of postsynaptic membrane organization; downregulation of postsynaptic membrane organisation; downregulation of postsynaptic membrane organization
Parent terms: is a regulation of postsynaptic membrane organization; is a negative regulation of synapse organization
Regulates: negatively regulates postsynaptic membrane organization
Aspect: biological process
Evidence codes: ISO sequence orthology

Genes annotated directly (1):
- Apoe (apolipoprotein E): involved in, ISO
